# transient cerebral ischemia

Organism: Danio rerio
Source: Alliance of Genome Resources disease annotations
Evidence codes: IEA electronic annotation

A brain ischemia that is characterized by ischemia of brief duration and without resultant tissue death.

Associated genes (244):
- esr1: implicated via orthology, IEA based on Esr1 (Rno)
- adamts1: marker via orthology, IEA based on Adamts1 (Rno)
- c3a.1: marker via orthology, IEA based on C3 (Rno)
- si:ch73-208g10.1: marker via orthology, IEA based on Icam1 (Rno)
- pcna: marker via orthology, IEA based on Pcna (Rno)
- wnk2: marker via orthology, IEA based on Wnk2 (Rno)
- parp1: implicated via orthology, IEA based on Parp1 (Rno)
- fto (FTO alpha-ketoglutarate dependent dioxygenase): marker via orthology, IEA based on Fto (Rno)
- eed: implicated via orthology, IEA based on Eed (Rno)
- nampt4.1: implicated via orthology, IEA based on NAMPT (Hsa), Nampt (Rno)
- ccl38.1: marker via orthology, IEA based on Ccl2 (Rno)
- h2ax: implicated via orthology, IEA based on H2ax (Rno)
- bcl2a: marker via orthology, IEA based on Bcl2 (Rno)
- daxx: implicated via orthology, IEA based on Daxx (Rno)
- pawr: marker via orthology, IEA based on Pawr (Rno)
- sirt6: marker via orthology, IEA based on Sirt6 (Rno)
- fas: implicated via orthology, IEA based on Fas (Rno)
- mtor: marker via orthology, IEA based on Mtor (Rno)
- got1: implicated via orthology, IEA based on GOT1 (Hsa), Got1 (Rno)
- nefmb: marker via orthology, IEA based on Nefm (Rno)
- ngb: marker via orthology, IEA based on Ngb (Rno)
- lmna: implicated via orthology, IEA based on Lmna (Rno)
- oclna: marker via orthology, IEA based on Ocln (Rno)
- adarb1b: implicated via orthology, IEA based on Adarb1 (Rno)
- stat3: implicated via orthology, IEA based on Stat3 (Rno)
- htra2-7: implicated via orthology, IEA based on Htra2 (Rno)
- map2k4b: implicated via orthology, IEA based on Map2k4 (Rno)
- dusp1: marker via orthology, IEA based on Dusp1 (Rno)
- mrtfaa: marker via orthology, IEA based on Mrtfa (Rno)
- oclnb: marker via orthology, IEA based on Ocln (Rno)
- gad1b: marker via orthology, IEA based on Gad1 (Rno)
- serpinf1: implicated via orthology, IEA based on SERPINF1 (Hsa)
- opa1: implicated via orthology, IEA based on Opa1 (Rno)
- jak2b: implicated via orthology, IEA based on Jak2 (Rno)
- grin2ba: marker via orthology, IEA based on Grin2b (Rno) | implicated via orthology, IEA based on Grin2b (Rno)
- cbl: implicated via orthology, IEA based on Cbl (Rno)
- serpine1: implicated via orthology, IEA based on Serpine1 (Rno)
- plxnd1: implicated via orthology, IEA based on Plxnd1 (Rno)
- ptena: marker via orthology, IEA based on Pten (Rno)
- map2k4a: implicated via orthology, IEA based on Map2k4 (Rno)
- icam3: marker via orthology, IEA based on Icam1 (Rno)
- mbd3a (methyl-CpG binding domain protein 3a): marker via orthology, IEA based on Mbd3 (Rno)
- pde4d: marker via orthology, IEA based on Pde4d (Rno)
- xrcc1: marker via orthology, IEA based on Xrcc1 (Rno)
- mcfd2: marker via orthology, IEA based on Mcfd2 (Rno)
- plaua: implicated via orthology, IEA based on Plau (Rno)
- ptafr: marker via orthology, IEA based on Ptafr (Rno)
- cav1 (caveolin 1): marker via orthology, IEA based on Cav1 (Rno)
- apoeb: marker via orthology, IEA based on Apoe (Rno)
- mffb: implicated via orthology, IEA based on Mff (Rno)
- bdnf: implicated via orthology, IEA based on Bdnf (Rno)
- fgfr2: marker via orthology, IEA based on Fgfr2 (Rno)
- creb1a: implicated via orthology, IEA based on Creb1 (Rno)
- ngfrb: marker via orthology, IEA based on Ngfr (Rno)
- lcn15: marker via orthology, IEA based on Lcn2 (Rno)
- pax6b: marker via orthology, IEA based on Pax6 (Rno)
- ccl20l: implicated via orthology, IEA based on Ccl20 (Rno)
- jak1: marker via orthology, IEA based on Jak1 (Rno)
- ahr1a (aryl hydrocarbon receptor 1a): implicated via orthology, IEA based on Ahr (Rno)
- ercc6: marker via orthology, IEA based on Ercc6 (Rno)
- sin3aa: implicated via orthology, IEA based on Sin3a (Rno)
- nampt3.1: implicated via orthology, IEA based on NAMPT (Hsa)
- ntrk2a: marker via orthology, IEA based on Ntrk2 (Rno)
- ank1a: marker via orthology, IEA based on Ank1 (Rno)
- aifm1: marker via orthology, IEA based on Aifm1 (Rno)
- tnfrsf1a: marker via orthology, IEA based on Tnfrsf1a (Rno)
- casp3b (caspase 3, apoptosis-related cysteine peptidase b): implicated via orthology, IEA based on Casp3 (Rno)
- nrxn1a: marker via orthology, IEA based on Nrxn1 (Rno)
- sox2: marker via orthology, IEA based on Sox2 (Rno)
- epob: implicated via orthology, IEA based on EPO (Hsa) | marker via orthology, IEA based on Epo (Rno)
- csf3b: implicated via orthology, IEA based on CSF3 (Hsa)
- tnfa: implicated via orthology, IEA based on Tnf (Rno)
- ptger2a: marker via orthology, IEA based on Ptger2 (Rno)
- glulb: marker via orthology, IEA based on Glul (Rno)
- smpd3: implicated via orthology, IEA based on Smpd3 (Rno)
- timd4: marker via orthology, IEA based on Havcr2 (Rno)
- ppp1r15a: marker via orthology, IEA based on Ppp1r15a (Rno)
- nampt2: implicated via orthology, IEA based on NAMPT (Hsa)
- ep300b (EP300 lysine acetyltransferase b): marker via orthology, IEA based on Ep300 (Rno)
- ccl35.2: marker via orthology, IEA based on Ccl2 (Rno)
- htt (huntingtin): marker via orthology, IEA based on Htt (Rno)
- htra2-3: implicated via orthology, IEA based on Htra2 (Rno)
- grin2bb: implicated via orthology, IEA based on Grin2b (Rno) | marker via orthology, IEA based on Grin2b (Rno)
- eif2s1b: marker via orthology, IEA based on Eif2s1 (Rno)
- acvrl1: marker via orthology, IEA based on Acvrl1 (Rno)
- ifnphi2: implicated via orthology, IEA based on Ifnb1 (Rno)
- slc17a7b: marker via orthology, IEA based on Slc17a7 (Rno)
- il1fma: implicated via orthology, IEA based on IL1RN (Hsa), Il1rn (Rno)
- robo1: marker via orthology, IEA based on Robo1 (Rno)
- cebpa: marker via orthology, IEA based on Cebpa (Rno)
- mrtfab: marker via orthology, IEA based on Mrtfa (Rno)
- elk1: marker via orthology, IEA based on Elk1 (Rno)
- zgc:153993: marker via orthology, IEA based on Bax (Rno)
- ank2b: marker via orthology, IEA based on Ank2 (Rno)
- plaub: implicated via orthology, IEA based on Plau (Rno)
- lpar1: implicated via orthology, IEA based on Lpar1 (Rno)
- pax6a: marker via orthology, IEA based on Pax6 (Rno)
- rps6: implicated via orthology, IEA based on Rps6 (Rno)
- cldn5a: marker via orthology, IEA based on Cldn5 (Rno)
- ppp2r5eb: marker via orthology, IEA based on Ppp2r5e (Rno)
- ppp2r5ea: marker via orthology, IEA based on Ppp2r5e (Rno)
- g6pd: implicated via orthology, IEA based on G6pd (Rno)
- hspa8: marker via orthology, IEA based on Hspa8 (Rno)
- ccl38.6: marker via orthology, IEA based on Ccl2 (Rno)
- ercc1: marker via orthology, IEA based on ERCC1 (Hsa)
- sgk1: marker via orthology, IEA based on Sgk1 (Rno)
- itpr1b (inositol 1,4,5-trisphosphate receptor, type 1b): marker via orthology, IEA based on Itpr1 (Rno)
- ccl20a.3: implicated via orthology, IEA based on Ccl20 (Rno)
- nampt3.2: implicated via orthology, IEA based on NAMPT (Hsa)
- ccnh: marker via orthology, IEA based on Ccnh (Rno)
- f11r.2: marker via orthology, IEA based on F11r (Rno)
- mfn2: marker via orthology, IEA based on Mfn2 (Rno)
- madd (MAP-kinase activating death domain): marker via orthology, IEA based on Madd (Rno)
- dbn1: marker via orthology, IEA based on Dbn1 (Rno)
- kcnk2b: marker via orthology, IEA based on Kcnk2 (Rno)
- gsr: implicated via orthology, IEA based on Gsr (Rno)
- nos1: implicated via orthology, IEA based on Nos1 (Rno)
- ucp2: implicated via orthology, IEA based on Ucp2 (Rno)
- hrh2b: marker via orthology, IEA based on Hrh2 (Rno)
- cremb: marker via orthology, IEA based on Crem (Rno)
- tert: implicated via orthology, IEA based on Tert (Rno)
- hnrnpabb: implicated via orthology, IEA based on Hnrnpab (Rno)
- vwf: implicated via orthology, IEA based on Vwf (Rno)
- zgc:153704: marker via orthology, IEA based on Lcn2 (Rno)
- mmp2: implicated via orthology, IEA based on Mmp2 (Rno)
- gad1a: marker via orthology, IEA based on Gad1 (Rno)
- nrxn1b: marker via orthology, IEA based on Nrxn1 (Rno)
- c3a.2: marker via orthology, IEA based on C3 (Rno)
- tia1l: marker via orthology, IEA based on Tia1 (Rno)
- itpr1a: marker via orthology, IEA based on Itpr1 (Rno)
- casp7: marker via orthology, IEA based on Casp7 (Rno)
- dffb: marker via orthology, IEA based on Dffb (Rno)
- htra2-6: implicated via orthology, IEA based on Htra2 (Rno)
- nefla: marker via orthology, IEA based on Nefl (Rno)
- ikbkb: marker via orthology, IEA based on Ikbkb (Rno)
- sod2: marker via orthology, IEA based on Sod2 (Rno)
- casp8: marker via orthology, IEA based on Casp8 (Rno)
- tial1: marker via orthology, IEA based on Tial1 (Rno)
- hif1aa: marker via orthology, IEA based on Hif1a (Rno)
- ifnphi3: implicated via orthology, IEA based on Ifnb1 (Rno)
- ptpn13: marker via orthology, IEA based on Ptpn13 (Rno)
- slit2: marker via orthology, IEA based on Slit2 (Rno)
- slc17a7a: marker via orthology, IEA based on Slc17a7 (Rno)
- nox1: implicated via orthology, IEA based on Nox1 (Rno)
- fgfr1b: marker via orthology, IEA based on Fgfr1 (Rno)
- igf1: marker via orthology, IEA based on Igf1 (Rno)
- slc12a2l: marker via orthology, IEA based on Slc12a2 (Rno)
- ptgdsa: marker via orthology, IEA based on Lcn2 (Rno)
- esr2a: implicated via orthology, IEA based on Esr2 (Rno)
- ppp1r9a: implicated via orthology, IEA based on Ppp1r9a (Rno)
- trpc6b: implicated via orthology, IEA based on Trpc6 (Rno)
- cxcl12b: marker via orthology, IEA based on Cxcl12 (Rno)
- axin2: marker via orthology, IEA based on Axin2 (Rno)
- neflb: marker via orthology, IEA based on Nefl (Rno)
- map4k1: implicated via orthology, IEA based on Map4k1 (Rno)
- camk2a (calcium/calmodulin dependent protein kinase II alpha): marker via orthology, IEA based on Camk2a (Rno)
- tfpia: implicated via orthology, IEA based on TFPI (Hsa)
- ptgis (prostaglandin I2 (prostacyclin) synthase): implicated via orthology, IEA based on Ptgis (Rno)
- htra2-10: implicated via orthology, IEA based on Htra2 (Rno)
- hnrnpaba: implicated via orthology, IEA based on Hnrnpab (Rno)
- htra2-4: implicated via orthology, IEA based on Htra2 (Rno)
- gjb8: marker via orthology, IEA based on Gjb6 (Rno)
- socs1b: marker via orthology, IEA based on Socs1 (Rno)
- ank2a: marker via orthology, IEA based on Ank2 (Rno)
- ccl20b: implicated via orthology, IEA based on Ccl20 (Rno)
- bace1: marker via orthology, IEA based on Bace1 (Rno)
- mffa: implicated via orthology, IEA based on Mff (Rno)
- nampt1: implicated via orthology, IEA based on NAMPT (Hsa)
- ahr1b: implicated via orthology, IEA based on Ahr (Rno)
- si:busm1-sl7.7: implicated via orthology, IEA based on Htra2 (Rno)
- glrx: marker via orthology, IEA based on Glrx (Rno)
- trpm2: marker via orthology, IEA based on Trpm2 (Rno)
- shhb: marker via orthology, IEA based on Shh (Rno)
- ptenb: marker via orthology, IEA based on Pten (Rno)
- pdyn: marker via orthology, IEA based on Pdyn (Rno)
- ptgdsb.2: marker via orthology, IEA based on Lcn2 (Rno)
- notch1b: marker via orthology, IEA based on Notch1 (Rno)
- cxcl12a: marker via orthology, IEA based on Cxcl12 (Rno)
- fmr1: marker via orthology, IEA based on Fmr1 (Rno)
- f11r.1: marker via orthology, IEA based on F11r (Rno)
- socs1a (suppressor of cytokine signaling 1a): marker via orthology, IEA based on Socs1 (Rno)
- hspa5: marker via orthology, IEA based on Hspa5 (Rno)
- adarb1a: implicated via orthology, IEA based on Adarb1 (Rno)
- itgb3b (integrin subunit beta 3b): marker via orthology, IEA based on Itgb3 (Rno)
- pparg: implicated via orthology, IEA based on Pparg (Rno)
- eif2s1a: marker via orthology, IEA based on Eif2s1 (Rno)
- ptn: marker via orthology, IEA based on Ptn (Rno)
- slc12a2: marker via orthology, IEA based on Slc12a2 (Rno)
- optn: marker via orthology, IEA based on Optn (Rno)
- ltbp1: marker via orthology, IEA based on Ltbp1 (Rno)
- gja1b (gap junction protein alpha 1b): marker via orthology, IEA based on Gja1 (Rno)
- gpx3: marker via orthology, IEA based on GPX3 (Hsa)
- ep300a: marker via orthology, IEA based on Ep300 (Rno)
- sin3ab: implicated via orthology, IEA based on Sin3a (Rno)
- mbd1b: marker via orthology, IEA based on Mbd1 (Rno)
- ank1b: marker via orthology, IEA based on Ank1 (Rno)
- slc17a6a: marker via orthology, IEA based on Slc17a6 (Rno)
- hspb1: marker via orthology, IEA based on Hspb1 (Rno)
- nrp1a: marker via orthology, IEA based on Nrp1 (Rno)
- hif1ab: marker via orthology, IEA based on Hif1a (Rno)
- grin2aa: implicated via orthology, IEA based on Grin2a (Rno)
- mbd2: marker via orthology, IEA based on Mbd2 (Rno)
- creb1b: implicated via orthology, IEA based on Creb1 (Rno)
- il1b: implicated via orthology, IEA based on Il1b (Rno)
- fgfr1a: marker via orthology, IEA based on Fgfr1 (Rno)
- esr2b: implicated via orthology, IEA based on Esr2 (Rno)
- agt: marker via orthology, IEA based on Agt (Rno)
- csf3a: implicated via orthology, IEA based on CSF3 (Hsa)
- atp5f1b: marker via orthology, IEA based on Atp5f1b (Rno)
- nf1a: marker via orthology, IEA based on Nf1 (Rno)
- trpc6a: implicated via orthology, IEA based on Trpc6 (Rno)
- glula: marker via orthology, IEA based on Glul (Rno)
- il10: implicated via orthology, IEA based on Il10 (Rno)
- slc17a6b: marker via orthology, IEA based on Slc17a6 (Rno)
- cab39: marker via orthology, IEA based on Cab39 (Rno)
- epoa: marker via orthology, IEA based on Epo (Rno) | implicated via orthology, IEA based on EPO (Hsa)
- ogg1: marker via orthology, IEA based on Ogg1 (Rno)
- c3a.4: marker via orthology, IEA based on C3 (Rno)
- wnk1b: marker via orthology, IEA based on Wnk1 (Rno)
- ptpn5: marker via orthology, IEA based on Ptpn5 (Rno)
- apoea: marker via orthology, IEA based on Apoe (Rno)
- casp3a: implicated via orthology, IEA based on Casp3 (Rno)
- mecp2: marker via orthology, IEA based on Mecp2 (Rno)
- mdm2: implicated via orthology, IEA based on Mdm2 (Rno)
- itgb3a: marker via orthology, IEA based on Itgb3 (Rno)
- shha: marker via orthology, IEA based on Shh (Rno)
- ptger4a: marker via orthology, IEA based on Ptger4 (Rno)
- cdk5: marker via orthology, IEA based on Cdk5 (Rno)
- nrg1 (neuregulin 1): implicated via orthology, IEA based on NRG1 (Hsa)
- wnk4a: marker via orthology, IEA based on Wnk4 (Rno)
- mmp9: implicated via orthology, IEA based on Mmp9 (Rno)
- tia1 (TIA1 cytotoxic granule-associated RNA binding protein): marker via orthology, IEA based on Tia1 (Rno)
- dll4: marker via orthology, IEA based on Dll4 (Rno)
- jak2a: implicated via orthology, IEA based on Jak2 (Rno)
- si:dkey-10b15.8: implicated via orthology, IEA based on Htra2 (Rno)
- bnip3: marker via orthology, IEA based on Bnip3 (Rno)
- rack1 (receptor for activated C kinase 1): implicated via orthology, IEA based on Rack1 (Rno)
- mbpb: marker via orthology, IEA based on Mbp (Rno)
- ltc4s: implicated via orthology, IEA based on LTC4S (Hsa)
- htra2-14: implicated via orthology, IEA based on Htra2 (Rno)
- robo2: marker via orthology, IEA based on Robo2 (Rno)
- baxa: marker via orthology, IEA based on Bax (Rno)
- sod1: implicated via orthology, IEA based on SOD1 (Hsa)
- slc17a8: marker via orthology, IEA based on Slc17a8 (Rno)

Identifier: DOID:224
Synonyms: anterior circulation transient ischemic attack; Brain Stem Ischemia, Transient; Brain Stem Transient Ischemic Attack; Brainstem Transient Ischemic Attack; Brain TIA; Carotid Circulation Transient Ischemic Attack
Parent terms: is a brain ischemia; is a Reperfusion Injury
